microRNA set: GO0071354 cellular response to interleukin 6
Species: Homo sapiens
Database: miEAA, miRWalk GO mature

microRNAs (23):
hsa-miR-1-3p hsa-miR-1303 hsa-miR-130a-3p hsa-miR-133b hsa-miR-192-5p hsa-miR-199a-3p hsa-miR-206 hsa-miR-215-5p hsa-miR-23b-3p hsa-miR-27a-3p hsa-miR-30a-5p hsa-miR-31-5p hsa-miR-320a-3p hsa-miR-335-5p hsa-miR-340-5p hsa-miR-34a-5p hsa-miR-34b-3p hsa-miR-34b-5p hsa-miR-34c-5p hsa-miR-449a hsa-miR-449b-5p hsa-miR-484 hsa-miR-562
